Compound: PD246606
Species: Homo sapiens
Database: Probes & Drugs

Targets (8):
- KMT2A (lysine methyltransferase 2A): biochemical pActivity 6.15
- LMNA (lamin A/C): biochemical pActivity 4.6
- MAPK1 (mitogen-activated protein kinase 1): biochemical pActivity 4.8
- MAPT (microtubule associated protein tau): biochemical pActivity 5.5
- MEN1 (menin 1): biochemical pActivity 6.15
- NPSR1 (neuropeptide S receptor 1): biochemical pActivity 5.0
- RAB9A (RAB9A, member RAS oncogene family): biochemical pActivity 5.35
- RXFP1 (relaxin family peptide receptor 1): biochemical pActivity 4.5
